# MDAMB231

Organism: Homo sapiens
Source: Harmonizome dataset CCLE Cell Line Gene CNV Profiles
Set type: cell line
Association: gene-cell line associations by copy number variation of gene across cell lines
Measurement: copy number variation by microarray

High copy number (411):
ABCA11P, CTNNB1, PNPLA1, BNIP5, KCTD20, STK38, ETV7, PXT1, MAPK14, BRPF3, MAPK13, MIR3925, SRSF3, CDKN1A, SLC26A8, ANKS1A, SRPK1, LHFPL5, TULP1, PPARD, MIR5690, TEAD3, ARMC12, RPL10A, FANCE,
CLPSL2, TCP11, LOC285847, ZNF76, DEF6, CPNE5, RAB44, C6orf89, PPIL1, FKBP5, CLPS, SCUBE3, MIR4462, MDGA1, PIM1, TBC1D22B, CCDC167, CMTR1, MTCH1, PI16, DNPH1, SRF, CUL9, CLPSL1, FGD2,
RNF8, PEX6, MRPL2, GNMT, PPP2R5D, MEA1, PTCRA, KLHDC3, CNPY3, CUL7, RRP36, TMEM217, PTK7, KLC4, ATP8B1, ZFAND3, BTBD9, LRFN2, ADCY10P1, LINC00951, TREML1, NFYA, UNC5CL, TSPO2, OARD1,
APOBEC2, TDRG1, PEX39, RPL7L1, NUTM2A-AS1, TREM2, PRPH2, TBCC, ATP6V0CP3, BICRAL, TREML3P, NCR2, TREM1, TREML4, TREML5P, MIR4641, TREML2, FOXP4, MDFI, UBR2, DAAM2, MOCS1, PGC, TFEB, TOMM6,
PRICKLE4, FRS3, TRERF1, LMBRD1, MRPS10, GUCA1B, USP49, BYSL, MED20, COL9A1, CCND3, GUCA1A, C6orf132, TAF8, SIRPB1, COL19A1, HCG23, BTNL2, HLA-DRA, KCNQ5-AS1, GGT3P, RIMS1, FAM135A, SDHAF4, OGFRL1,
LGSN, EEF1A1, SLC17A5, MIR548A2, CD109, DDX43, KHDC3L, OOEP, SLC25A51P1, TSBP1, KHDC1L, MIR4282, MIR30C2, KANK1, MIR30A, DPPA5, KHDC1, CGAS, LINC00472, SMAP1, ENPP4, SLC25A27, TDRD6, PLA2G7, RNF5,
GPSM3, AGPAT1, AGER, PBX2, NOTCH4, EGFL8, MTO1, LOC100507547, PPT2, FKBPL, PPT2-EGFL8, PRRT1, ANKRD66, MIR586, RUNX2, ENPP5, CYP39A1, HLA-B, B3GAT2, RCAN2, MIR4642, SNRPC, TAF11, PTP4A1, TNFRSF21,
PHF3, OPN5, ADGRF4, CYP21A2, TNXA, CYP21A1P, C4A, WHR1, DXO, C4B, C4B_2, KCNQ5, MIR1236, SKIC2, NELFE, BEND6, CD2AP, MRPL14, SLC29A1, DRC5, SLC35B2, NFKBIE, HSP90AB1, MIR4647, TMEM151B,
MEP1A, SPATS1, MIR1275, LINC03040, SPDEF, GRM4, RAB23, BAG2, ILRUN, MICA, LTA, ADGRF2P, SNORD52, SNHG32, NEU1, SNORD48, HSPA1B, EHMT2, HSPA1A, ZBTB12, CFB, C2, SLC44A4, VEGFA, HSPA1L,
LSM2, ADGRF1, AARS2, TMEM63B, CAPN11, HCP5, SPRNP1, ATP6V1G2-DDX39B, DDX39B, MCCD1, SNORD117, CDC5L, PACSIN1, RPS10, CLIC5, SMIM29, HMGA1, BLTP3A, LINC01512, AIF1, PTCHD4, LTB, NCR3, TNF, LST1,
SYCE1, KHDRBS2, SNORD84, NFKBIL1, ATP6V1G2, ATF6B, VARS1, GTPBP2, MRPS18A, KIAA1586, SCART1, COL21A1, HCG26, CYP2E1, ADGRF5, HMGCLL1, BMP5, MICB, NUDT3, RPS10-NUDT3, ZNF451, SAPCD1, VWA7, BAG6, SNORA38,
PRRC2A, APOM, MAD2L1BP, DST, MLN, LEMD2, LINC01016, IP6K3, CLIC1, DDAH2, MPIG6B, MSH5, MSH5-SAPCD1, HLA-DPB2, SLC22A7, TTBK1, CRIP3, TJAP1, LRRC73, DLK2, YIPF3, POLR1C, XPO5, ZNF318, ABCC10,
HLA-DOA, HLA-DPA1, HLA-DPB1, BAK1, LINC00336, GGNBP1, POLH, ZBTB9, TFAP2B, C6orf47, CSNK2B, GPANK1, LY6G5B, MIR4646, LY6G5C, OR10C1, CUTA, MIR5004, PHF1, SYNGAP1, TFAP2D, RSPH9, GUSBP4, LOC100294145, OR2H1,
MAS1L, LY6G6E, LY6G6F, LY6G6D, ABHD16A, LY6G6C, ADGRB3, OR12D2, OR11A1, OR12D3, UQCC2, CRISP3, PGK2, CRISP2, KIFC1, RHAG, TMPRSS2, MIR4639, MYLIP, HLA-DMA, BRD2, ABT1, HLA-DMB, GABBR1, ZFP57,
MOG, UBD, HLA-F, LINC01015, OR2H2, SNORD32B, HLA-F-AS1, IFITM4P, HLA-G, HCG4, LOC554223, SCAND3, OR5V1, BTN3A1, BTN2A2, BTN3A2, HCRTR2, GFRAL, HLA-DQB2, C6orf141, TAPBP, DAXX, RGL2, PFDN6, WDR46,
B3GALT4, RPS18, ZBTB22, H2BC4, H2AC6, PRIM2, HFE, QKI, H1-6, H4C3, H2AC4, H3C2, H4C2, HLA-DQA2, HCG9, H3C3, H2BC3, STMND1, PRSS16, LOC100270746, H2AC11, H2BC11, H2BC12, H4C9, MIR3143,
H2AC12, HMGN4, TRIM38, H1-1, PSMB8-AS1, TAP2, PSMB8, ZNF322, H1-2, TAP1, PSMB9

Low copy number (99):
- FREM1 (FRAS1 related extracellular matrix 1)
- ABHD4 (abhydrolase domain containing 4, N-acyl phospholipase B)
- PLAGL1 (PLAG1 like zinc finger 1)
- RNF139 (ring finger protein 139)
- NDUFB9 (NADH:ubiquinone oxidoreductase subunit B9)
- TYW2 (tRNA wybutosine-synthesizing protein 2)
- TATDN1 (TatD DNase domain containing 1)
- ZNF572 (zinc finger protein 572)
- LINC00964 (long independently transcribed non-coding RNA 964)
- SQLE (squalene epoxidase)
- WASHC5 (WASH complex subunit 5)
- NSMCE2 (NSE2 SUMO ligase component of SMC5/6 complex)
- ALMS1P1 (ALMS1 pseudogene 1)
- NBPF15 (NBPF member 15)
- NMUR2 (neuromedin U receptor 2)
- PWRN2 (Prader-Willi region non-protein coding RNA 2)
- IFNA14 (interferon alpha 14)
- AFF3 (ALF transcription elongation factor 3)
- LOC642361 (uncharacterized LOC642361)
- BIN1 (bridging integrator 1)
- IFNA22P (interferon alpha 22, pseudogene)
- ZFHX3 (zinc finger homeobox 3)
- MTSS1 (MTSS I-BAR domain containing 1)
- CNTLN (centlein)
- NETO1 (neuropilin and tolloid like 1)
- SNX29 (sorting nexin 29)
- SH3GL2 (SH3 domain containing GRB2 like 2, endophilin A1)
- BNC2 (basonuclin zinc finger protein 2)
- TYW3 (tRNA-yW synthesizing protein 3 homolog)
- MOXD1 (monooxygenase DBH like 1)
- SNX29P2 (sorting nexin 29 pseudogene 2)
- ANKRD30BP2 (ANKRD30B pseudogene 2)
- CRYZ (crystallin zeta)
- PUS7 (pseudouridine synthase 7)
- ARID1B (AT-rich interaction domain 1B)
- MAPK10 (mitogen-activated protein kinase 10)
- FBLN2 (fibulin 2)
- OR2T29 (olfactory receptor family 2 subfamily T member 29)
- SEPTIN14P20 (septin 14 pseudogene 20)
- LOC100130849 (phosphorylase kinase catalytic subunit gamma 1 pseudogene)
- GOLGA6L9 (golgin A6 family like 9)
- RPS17 (ribosomal protein S17)
- MOB2 (MOB kinase activator 2)
- ZNF479 (zinc finger protein 479)
- RNF103-CHMP3 (RNF103-CHMP3 readthrough)
- RMND5A (required for meiotic nuclear division 5 homolog A)
- RNF7 (ring finger protein 7)
- RASA2 (RAS p21 protein activator 2)
- GRK7 (G protein-coupled receptor kinase 7)
- PXYLP1 (2-phosphoxylose phosphatase 1)
- ATP1B3 (ATPase Na+/K+ transporting subunit beta 3)
- XRN1 (5'-3' exoribonuclease 1)
- ATR (ATR checkpoint kinase)
- SOX14 (SRY-box transcription factor 14)
- CLDN18 (claudin 18)
- DBR1 (debranching RNA lariats 1)
- A4GNT (alpha-1,4-N-acetylglucosaminyltransferase)
- RAP2B (RAP2B, member of RAS oncogene family)
- B3GALNT1 (beta-1,3-N-acetylgalactosaminyltransferase 1 (Globoside blood group))
- TRIM42 (tripartite motif containing 42)
- PRR23B (proline rich 23B)
- FOXL2 (forkhead box L2)
- FOXL2NB (FOXL2 neighbor)
- PRR23A (proline rich 23A)
- ARL14 (ARF like GTPase 14)
- LOC100507537
- DHX36 (DEAH-box helicase 36)
- SSR3 (signal sequence receptor subunit 3)
- TIPARP (TCDD inducible poly(ADP-ribose) polymerase)
- TIPARP-AS1 (TIPARP antisense RNA 1)
- PA2G4P4 (proliferation-associated 2G4 pseudogene 4)
- LINC00881 (long independently transcribed non-coding RNA 881)
- PISRT1 (PISRT1 lncRNA)
- SLC33A1 (solute carrier family 33 member 1)
- SPSB4 (splA/ryanodine receptor domain and SOCS box containing 4)
- PLCH1 (phospholipase C eta 1)
- MRAS (muscle RAS oncogene homolog)
- ESYT3 (extended synaptotagmin 3)
- LINC02877 (long independently transcribed non-coding RNA 2877)
- SLC25A36 (solute carrier family 25 member 36)
- OTOL1 (otolin 1)
- BPESC1 (blepharophimosis, epicanthus inversus and ptosis candidate 1)
- SPTSSB (serine palmitoyltransferase small subunit B)
- NMD3 (NMD3 ribosome export adaptor)
- CCNL1 (cyclin L1)
- TRIM59 (tripartite motif containing 59)
- SMC4 (structural maintenance of chromosomes 4)
- ARHGEF26 (Rho guanine nucleotide exchange factor 26)
- SCARNA7 (small Cajal body-specific RNA 7)
- LOC100507389
- PAQR9 (progestin and adipoQ receptor family member 9)
- RBP1 (retinol binding protein 1)
- RBP2 (retinol binding protein 2)
- MRPS22 (mitochondrial ribosomal protein S22)
- COPB2 (coat protein complex I subunit beta 2)
- GK5 (glycerol kinase 5)
- C3orf80 (chromosome 3 open reading frame 80)
- MIR15B (microRNA 15b)
- MIR16-2 (microRNA 16-2)
